microRNA set: Kaposi sarcoma
Species: Mus musculus
Database: miEAA, MNDR precursor

microRNAs (3):
mmu-mir-15a, mmu-mir-15b, mmu-mir-221
